proton export across plasma membrane
Danio rerio, ZFIN single-gene phenotypes, by affected structure or process

The directed movement of hydrogen ions (protons) from inside a cell, across the plasma membrane and into the extracellular region.

Identifier: GO:0120029
Synonyms: hydrogen ion export across plasma membrane
Parent terms: is a export across plasma membrane; is a proton transmembrane transport
Aspect: biological process

Genes whose perturbation gives this phenotype (1):
- nr3c1 (nuclear receptor subfamily 3, group C, member 1 (glucocorticoid receptor)): (decreased occurrence) WT + MO1-nr3c1 ZDB-PUB-151205-3
